# NAD+ synthase activity

Organism: Escherichia coli K-12
Source: Gene Ontology annotations
Aspect: molecular function
Evidence codes: EXP inferred from experiment; IDA direct assay; IEA electronic annotation

Catalysis of the reaction: deamido-NAD+ + NH4+ + ATP = AMP + diphosphate + NAD+ + H+.

Genes annotated directly (1):
- nadE (NH3-dependent NAD(+) synthetase): enables, IDA PMID:10544053; EXP PMID:8195100; IEA

Identifier: GO:0008795
Synonyms: NAD synthase (AMP-forming); NAD synthase activity
Parent terms: is a acid-ammonia (or amide) ligase activity
